Gene set: Anterolateral visual area, layer 6b
Species: Mus musculus
Database: Enrichr library Allen Brain Atlas
Set type: genes expressed above or below the brain average in a brain structure
Resource: http://www.brain-map.org/

Up-regulated or higher (301):
A2ml1, Abhd14b, Abhd16a, Adam10, Adgrf2, Aire, Akirin1, Ambra1, Anapc7, Ankle1, Ap2s1, Apbb1, Apbb1ip, Aqp2, Arfgap3, Arhgap1, Arhgap25, Arhgap26, Arl8b, Ash1l, Atp1b4, Atp2a2, Awat2, B4galt6, Baz2a,
Bbs7, Bcl11a, Birc2, Bloc1s1, Bnip3, Bpifb3, Brd7, Btbd9, C20ORF195, C21ORF59, C6ORF141, C7ORF25, C9ORF16, Ca5b, Cables1, Camk1g, Cand2, Casp7, Ccdc138, Ccdc86, Cchcr1, Cckbr, Ccn1, Cdc34, Cdk19,
Cdyl, Cep55, Col4a4, Col5a1, Creb3, Creb3l4, Crk, CYP4F8, Dab2ip, Ddx25, Des, Dlgap4, Dnase2b, Dnlz, Dpy30, Dus1l, Dyrk2, E2f4, Ebi3, Eed, Efhd2, Ei24, Eif2ak3, Eif2b2, Ep300,
Ephb6, Epn2, Ergic1, Esrp1, Etfa, Extl1, F2rl1, F7, Fbxo9, Fcho2, Fem1a, Ferd3l, Ferry3, Fgf9, Fhip1b, Fndc3a, Gadd45b, Gal3st1, Gbp6, Glis1, Gmeb1, Gmpr2, Gng12, Gosr1, Gpa33,
Gpam, Gpd2, Gpr161, Gpr21, Gpr61, Grip2, Grm3, Gsx2, Gtse1, Herc2, Hif1an, Hip1, Hmgcr, Hs3st2, Ier3, Ifitm5, Igsf21, Insig2, Ints3, Irx6, Isg20l2, Jam3, Kat14, Kcnk2, Kdm1a,
KIAA1462, KIAA1751, Klhl20, L3mbtl3, Lag3, Lhfpl1, Lima1, Llgl2, LOC100129924, Lpcat3, Lrrc15, Lrrc56, Lrriq4, Lrwd1, Ltn1, Lyar, Lysmd4, Mcm7, Mdfic, Med10, Mical1, Mios, Mixl1, Mkln1, Mmadhc,
Mmgt1, Moap1, MORC2, Mpdu1, Mphosph6, Mrgprx2, Mrps6, Mtrf1l, Mybph, Myl4, Myl6, Myo9b, N4bp2l1, Ncoa2, Ndufc2, Nfyb, Nmt1, Arc, Nr3c1, Nras, Ntm, Nudcd3, Nudt14, Ocrl, Odad3,
Opn4, Osbpl10, Oxct1, Pak5, Pcdha10, Pcdha5, Pdap1, Pdlim1, Per2, Phf2, Phtf2, Phyh, Pik3r5, Plaur, Podn, Polr1c, Polr1d, Polr1h, Polr3h, Pop4, Ppp1r10, Ppp1r15b, Ppp1r9b, Prc1, Psmc3,
Ptrh2, Ptx3, Rab26, Rab8b, Ralbp1, Rbck1, Rbm6, Rell1, Rhbdf1, Riok3, Rnf130, Ror1, Ros1, Rpl7l1, Rpusd1, Ruvbl2, Satb2, Sbsn, Scn11a, Scn4a, Scyl1, Sdk2, Sec16a, Sema3e, Sephs1,
Sfmbt1, Sfrp4, Sh3bp1, Sh3bp4, Sh3gl3, Siglecg, Slc30a7, Slc39a11, Slc72a1, Slc9a2, Slc9a4, Snx30, Sorcs1, Sox8, Spag6, Sphk2, Spink8, Spmap2, Ssu72, Stim1, Syt13, Sytl2, Taf11, Taf9, Tanc2,
Taok1, Tbc1d19, Tbc1d8b, Tbcd, Tceal5, Tctn3, Tead2, Tfpt, Thap2, Thbs4, Thnsl2, Thoc1, Timm8b, Tle4, Tmem11, Tmem214, Tmem38a, Tmem9, TNFRSF10A, Tnnt3, Tnpo3, Tns3, Tpst2, Trappc6b, Trpc4ap,
Trpm6, Trpt1, Tssk2, Tut1, Txndc15, Ubiad1, Ubl5, Uhrf2, Uncx, Usp10, Vac14, Washc3, Wdr33, Wdr83, Xab2, Yipf3, Yju2, Yme1l1, Zc3h14, Zdhhc9, Zfp281, Zfp593, Zfp598, Zfp800, ZNF648,
ZNF790

Down-regulated or lower (300):
Acer3, Adam28, Adgre5, Adh7, Adora2a, Ahcy, Ahcyl2, Akna, Aldh1a2, Aldh1l2, Als2cl, Amy2b, Ankrd22, Ano1, Ano2, Ap2a1, APOBEC3B, Aqp7, Art4, Aspn, Atp2c1, Aurkb, Axl, Baiap2l1, Bard1,
Best1, Brf2, Brix1, C14ORF37, C15ORF26, C16ORF52, C16ORF54, C1galt1, C21ORF62, C4ORF36, C5ORF46, C6ORF118, C6ORF165, Cacna1c, Capn9, Caprin2, Ccl24, Ccnb2, Cd247, Cdh3, Cdhr2, Cdk5r1, Cela1, Cetn1, Cfd,
Chd7, Chpt1, Ckap2l, Cldn12, Cma1, Cmklr2, Cmpk2, Cmtm8, Col4a5, Cp, Creb3l1, Crebzf, Cryba2, Cst11, Ctss, Cyb561d2, CYP2C9, Cyp51, Dapl1, Decr1, Derl3, Det1, Dgka, Dock7, Dppa4,
Dse, Dynlt2b, Ebp, Efemp1, Efemp2, Elovl3, Enox2, Epyc, Eras, Erich1, Esco2, Exoc3l2, Exosc3, Eya2, Fabp12, FAM127A, Fbln1, Fbxo28, Fbxo36, Fbxw10, Fkbp9, Frrs1, Fut7, Fxyd4, Gabrg1,
Gcnt3, Gcsh, Gjb5, Glra1, Golgb1, Golph3l, Gp1ba, Gp2, Gpr101, Gpr139, Gpx2, Grk2, Guca1a, Gucy2f, H1f8, Haao, Hal, Has1, Hdc, Hes3, Higd1a, Hook3, Hoxb13, Hydin, Ifit1bl2,
Ifrd2, Il17rc, Il1r1, Il4, Impg2, Inhbc, Iqcf1, Isl2, Islr, Isyna1, Itih3, Itih5, Kcnh2, Kcnh8, Kcnk7, Kcnq1, KIAA0040, Klhdc8b, Krcc1, Krtcap3, Krtdap, Lamp2, Lca5l, Ldlrad3, Lingo4,
Lonp2, Lrat, Lrig1, Lrp2bp, Lrrtm2, Lsm5, Macrod1, Mapk6, Ebf3, Marchf10, Masp2, Mavs, Megf11, Mgp, Mia2, Mlana, Mmp7, Mob3b, Morn2, Mrps11, Mtm1, Myl12b, Naa30, Nanos3, Nat1,
NAT6, Nfatc1, Nlrp3, Nrg4, Nrip2, Nt5dc2, Or10q1, Or10v1, OR3A3, Or4n5, Or52j3, Pah, Palb2, Pank2, Pappa, Parp12, Pdcd2l, Pdgfrl, Phospho2, Pknox1, Pla2g4a, Pld5, Plekhn1, Plp2, Poc1b,
Pole3, Ppp4c, Ppp4r1, Ppy, Prnd, Prrx2, Psmg2, Pttg1ip, Pwwp3a, Rab3il1, Rad51ap1, Rasip1, Rbm47, Rec8, Relb, Reps1, Rfx3, Rhebl1, Rhoc, Ripor3, Rit2, Rnase12, Rrad, Rttn, S1pr2,
Samhd1, Scarf2, Sdcbp2, Sema7a, Serpinf1, Serping1, Sfr1, Sftpc, Spp1, Sh2b2, Shroom1, Shroom4, Sit1, Slamf7, Slc12a8, Slc1a7, Slc22a12, Slc22a13, Slc23a3, Slc25a32, Slc26a5, Slc26a6, Slc30a10, Slc34a1, Slc35e1,
Slc35f2, Smc1b, Smtn, Spast, Srprb, STRA13, Styxl1, Sycp2, Tas1r3, TAS2R60, Tcf7l1, Tcl1, Tgfbr2, Them5, Tjp3, Tm7sf2, TMEM110-MUSTN1, Tmem185b, Tmprss11a, Tmprss5, Tmprss6, Tnip3, Trim31, Trim47, Trim68,
Trim9, Trnt1, Tspo, Tsr2, TSSK1B, Ttf2, Txnrd2, Ublcp1, Upk3b, Vasp, Wdr38, Wdr86, Zdhhc22, Zfand2a, Zfhx3, Zfp182, Zfp276, Zfp423, Zfp503, Zfp560, Zic5, ZNF208, ZNF705A, ZNF778, Znrf4
